Organism: Homo sapiens
Source: IntOGen compendium of mutational cancer drivers

Drivers (6):
- DDX3X (DEAD-box helicase 3 X-linked): activating, (9% of 23 samples, ICGC_WGS_LNM_NKTL_SG_2019)
- FNDC3B (fibronectin type III domain containing 3B): loss of function, (9% of 23 samples, ICGC_WGS_LNM_NKTL_SG_2019)
- KMT2D (lysine methyltransferase 2D): loss of function, (17% of 23 samples, ICGC_WGS_LNM_NKTL_SG_2019)
- PTPRD (protein tyrosine phosphatase receptor type D): loss of function, (9% of 23 samples, ICGC_WGS_LNM_NKTL_SG_2019)
- STAT3 (signal transducer and activator of transcription 3): activating, (22% of 23 samples, ICGC_WGS_LNM_NKTL_SG_2019)
- TP53 (tumor protein p53): loss of function, (9% of 23 samples, ICGC_WGS_LNM_NKTL_SG_2019)

Gene list: Driver genes in LNM
Parent terms: is a Cancer driver genes, all tumour types
